Gene set: PMC4636226-pone.0141171.s004.xls-Genes Down mRNA-Unnamed 20
Species: Homo sapiens
Database: Enrichr library Rummagene signatures
Study: PMC4636226
Set type: gene sets mined from supplementary tables of open-access papers
Resource: https://rummagene.com/

Labelled down (106):
- YPEL5 (yippee like 5)
- CCR7 (C-C motif chemokine receptor 7)
- NFE2L2 (NFE2 like bZIP transcription factor 2)
- DEFA5 (defensin alpha 5)
- BCL11B (BCL11 transcription factor B)
- SDCBP (syndecan binding protein)
- S100B (S100 calcium binding protein B)
- CTC1 (CST telomere replication complex component 1)
- ELANE (elastase, neutrophil expressed)
- PAG1 (phosphoprotein membrane anchor with glycosphingolipid microdomains 1)
- RPS26P11 (ribosomal protein S26 pseudogene 11)
- MPO (myeloperoxidase)
- LIMK2 (LIM domain kinase 2)
- SEMA4D (semaphorin 4D)
- SETD5 (SET domain containing 5)
- CCNT1 (cyclin T1)
- PIK3R1 (phosphoinositide-3-kinase regulatory subunit 1)
- ARID5A (AT-rich interaction domain 5A)
- HBB (hemoglobin subunit beta)
- MACF1 (microtubule actin crosslinking factor 1)
- HIF1A (hypoxia inducible factor 1 subunit alpha)
- KDM6B (lysine demethylase 6B)
- TCP11L2 (t-complex 11 like 2)
- SESN1 (sestrin 1)
- HBP1 (HMG-box transcription factor 1)
- ERCC5 (ERCC excision repair 5, endonuclease)
- ARRDC2 (arrestin domain containing 2)
- PDE4D (phosphodiesterase 4D)
- CD83 (CD83 molecule)
- PAFAH1B2 (platelet activating factor acetylhydrolase 1b catalytic subunit 2)
- MAP3K1 (mitogen-activated protein kinase kinase kinase 1)
- SFI1 (SFI1 centrin binding protein)
- PER1 (period circadian regulator 1)
- BACH2 (BACH transcriptional regulator 2)
- NLRP1 (NLR family pyrin domain containing 1)
- RPS17 (ribosomal protein S17)
- PIK3CA (phosphatidylinositol-4,5-bisphosphate 3-kinase catalytic subunit alpha)
- MYO9B (myosin IXB)
- DCTN6 (dynactin subunit 6)
- RPS26 (ribosomal protein S26)
- CNOT6L (CCR4-NOT transcription complex subunit 6 like)
- NOL11 (nucleolar protein 11)
- PPP1CB (protein phosphatase 1 catalytic subunit beta)
- PGGHG (protein-glucosylgalactosylhydroxylysine glucosidase)
- MYO15B (myosin XVB)
- BCL3 (BCL3 transcription coactivator)
- NR4A2 (nuclear receptor subfamily 4 group A member 2)
- DHRS3 (dehydrogenase/reductase 3)
- CREM (cAMP responsive element modulator)
- JAK3 (Janus kinase 3)
- SLC25A37 (solute carrier family 25 member 37)
- SAMSN1 (SAM domain, SH3 domain and nuclear localization signals 1)
- CCR4 (C-C motif chemokine receptor 4)
- REXO1 (RNA exonuclease 1 homolog)
- GPR132 (G protein-coupled receptor 132)
- CHD1 (chromodomain helicase DNA binding protein 1)
- DDX17 (DEAD-box helicase 17)
- BIRC3 (baculoviral IAP repeat containing 3)
- CCNL2 (cyclin L2)
- PRRC2C (proline rich coiled-coil 2C)
- RNF125 (ring finger protein 125)
- FOSL2 (FOS like 2, AP-1 transcription factor subunit)
- SETD1B (SET domain containing 1B, histone lysine methyltransferase)
- SRGN (serglycin)
- LYPD3 (LY6/PLAUR domain containing 3)
- S100A9 (S100 calcium binding protein A9)
- OGT (O-linked N-acetylglucosamine (GlcNAc) transferase)
- DDX6 (DEAD-box helicase 6)
- SLC2A3 (solute carrier family 2 member 3)
- SC5D (sterol-C5-desaturase)
- PRTN3 (proteinase 3)
- LYZ (lysozyme)
- HBD (hemoglobin subunit delta)
- HLA-DRA (major histocompatibility complex, class II, DR alpha)
- ATF7IP2 (activating transcription factor 7 interacting protein 2)
- NR1D2 (nuclear receptor subfamily 1 group D member 2)
- ZBTB18 (zinc finger and BTB domain containing 18)
- PFKFB3 (6-phosphofructo-2-kinase/fructose-2,6-biphosphatase 3)
- NAMPT (nicotinamide phosphoribosyltransferase)
- SPEN (spen family transcriptional repressor)
- SGTB (small glutamine rich tetratricopeptide repeat co-chaperone beta)
- TAMALIN (trafficking regulator and scaffold protein tamalin)
- HBA1 (hemoglobin subunit alpha 1)
- FBXL3 (F-box and leucine rich repeat protein 3)
- ZC3H12D (zinc finger CCCH-type containing 12D)
- JMJD1C (jumonji domain containing 1C)
- HBA2 (hemoglobin subunit alpha 2)
- FAM193B (family with sequence similarity 193 member B)
- ZC3H12A (zinc finger CCCH-type containing 12A)
- FBXO32 (F-box protein 32)
- NBEAL2 (neurobeachin like 2)
- G3BP2 (G3BP stress granule assembly factor 2)
- PILRB (paired immunoglobin like type 2 receptor beta)
- KRT1 (keratin 1)
- MAPK8IP3 (mitogen-activated protein kinase 8 interacting protein 3)
- TGIF1 (TGFB induced factor homeobox 1)
- REST (RE1 silencing transcription factor)
- PLK3 (polo like kinase 3)
- PASK (PAS domain containing serine/threonine kinase)
- SLC2A14 (solute carrier family 2 member 14)
- S100A8 (S100 calcium binding protein A8)
- TRMO (tRNA methyltransferase O)
- CTSG (cathepsin G)
- DNLZ (DNL-type zinc finger)
- METRNL (meteorin like, glial cell differentiation regulator)
- KDM3A (lysine demethylase 3A)
